Merluccius polli: curated Gene Ontology annotations
Source: UniProt-GOA
Evidence codes: ISS sequence or structural similarity

nucleoside triphosphate biosynthetic process (biological process, GO:0009142)
- nme2 (Nucleoside diphosphate kinase B): involved in, ISS

kinase activity (molecular function, GO:0016301)
- nme2: enables, ISS (has input L-threonine residue; has output O-phosphonato-L-threonine(2-) residue; has input L-serine residue; has output O-phospho-L-serine(2-) residue)

nucleoside diphosphate kinase activity (molecular function, GO:0004550)
- nme2: enables, ISS; enables, ISS (has input dTDP(3-); has output dTTP(4-))

protein histidine kinase activity (molecular function, GO:0004673)
- nme2: enables, ISS

cytoplasm (cellular component, GO:0005737)
- nme2: located in, ISS

nucleus (cellular component, GO:0005634)
- nme2: located in, ISS
